Organism: Homo sapiens
Source: Harmonizome dataset ClinVar Gene-Phenotype Associations 2025
Set type: phenotype
Association: gene-phenotype associations by crowd-sourced curation
Measurement: genetic association by literature curation

Genes (10):
- OSMR (oncostatin M receptor)
- GSN (gelsolin)
- IL31RA (interleukin 31 receptor A)
- AKAP9 (A-kinase anchoring protein 9)
- B2M (beta-2-microglobulin)
- DSPP (dentin sialophosphoprotein)
- TNNI3 (troponin I3, cardiac type)
- LYZ (lysozyme)
- GPNMB (glycoprotein nmb)
- TTR (transthyretin)

Gene list: Amyloidosis
An acquired metabolic disease that involves abnormal deposited of amyloid proteins in organs and/or tissues. (Human Disease Ontology, DOID_9120)
Link: https://www.ncbi.nlm.nih.gov/medgen/272
